Organism: Homo sapiens
Source: miEAA, miRWalk GO mature

microRNAs (12):
hsa-miR-21-5p, hsa-miR-155-5p, hsa-miR-423-5p, hsa-miR-331-3p, hsa-miR-335-5p, hsa-miR-124-3p, hsa-miR-877-3p, hsa-miR-17-5p, hsa-miR-18a-3p, hsa-miR-1229-3p, hsa-miR-324-3p, hsa-miR-92a-3p

microRNA set: GO0009062 fatty acid catabolic process
